Gene list: GOMF_LIGASE_ACTIVITY_FORMING_PHOSPHORIC_ESTER_BONDS
Species: Homo sapiens
Database: MSigDB 2026.2.Hs, GO molecular function
Description: ligase activity, forming phosphoric ester bonds
Exact source: GO:0016886

Members (9):
TSLIG1, RLIG1, RTCA, AARS1, LIG3, AARS2, RTCB, LIG4, LIG1
